# decreased protein localization to chromatin at rDNA

Organism: Schizosaccharomyces pombe
Source: PomBase single-locus phenotype annotations

A cell phenotype observed in the vegetative growth phase of the life cycle in which the localization of a protein to chromatin at ribosomal DNA repeat regions is decreased.

Genes whose perturbation gives this phenotype (14):
- ark1 (aurora kinase): ark1-K118R (amino_acid_mutation, Overexpression, microscopy) PMID:18362178
- gad8 (serine/threonine protein kinase (AGC family) Gad8): gad8delta (deletion, Chromatin immunoprecipitation experiment) PMID:41258116
- tor1 (TORC2 serine/threonine protein kinase Tor1): tor1delta (deletion, Chromatin immunoprecipitation experiment) PMID:41258116
- rpb1 (DNA-directed RNA polymerase II subunit Rpb1): rpb1-CTD-S7A(r5-r29) (amino_acid_mutation, Not assayed or wild type, Chromatin immunoprecipitation experiment) PMID:40132111
- tor2 (TORC1 serine/threonine protein kinase Tor2): tor2-L2048S (amino_acid_mutation, Not assayed or wild type, Chromatin immunoprecipitation experiment) PMID:37913773; tor2-L2048S (amino_acid_mutation, Not assayed or wild type, Chromatin immunoprecipitation experiment) PMID:40132111
- dcr1 (dicer): dcr1delta (deletion, Chromatin immunoprecipitation experiment) PMID:27738016
- csm1 (microtubule-site clamp monopolin complex subunit Csm1/Pcs1): csm1delta (deletion, Chromatin immunoprecipitation experiment) PMID:21633354
- ani2 (FKBP-type peptidyl-prolyl cis-trans isomerase): ani2delta (deletion, Chromatin immunoprecipitation experiment) PMID:36423630
- bir1 (survivin Bir1): cut17-275 (amino_acid_mutation, Not assayed or wild type, microscopy) PMID:18362178
- mis4 (adherin Mis4): mis4-367 (amino_acid_mutation, Not assayed or wild type, Chromatin immunoprecipitation experiment) PMID:21300781
- nuc1 (DNA-directed RNA polymerase I core subunit Nuc1): nuc1-632 (unknown, Not assayed or wild type, microscopy) PMID:18362178; nuc1-632 (unknown, Not assayed or wild type, Chromatin immunoprecipitation experiment) PMID:37913773
- clr4 (histone lysine H3-K9 methyltransferase (Suv39) Clr4): clr4delta (deletion, Chromatin immunoprecipitation experiment) PMID:40132111; clr4delta (deletion, Chromatin immunoprecipitation experiment) PMID:27451393
- cbp1 (ARS-binding protein Cbp1): cbp1delta (deletion, Chromatin immunoprecipitation experiment) PMID:40132111
- acr1 (RNA polymerase I upstream activation factor complex subunit Acr1): acr1-936 (unknown, Not assayed or wild type, microscopy) PMID:18362178

Identifier: FYPO:0002391
Synonyms: decreased protein localisation to chromatin at rDNA; decreased protein localization to chromatin at rDNA during vegetative growth; decreased protein localization to chromatin at ribosomal DNA; decreased protein localization to chromatin at rRNA genes; decreased protein localization to rDNA; reduced protein localization to chromatin at rDNA
Parent terms: is a decreased protein localization to chromatin at ncRNA genes
